# BC006965

Organism: Mus musculus
Source: miEAA, NPInter precursor

microRNAs (2):
- mmu-mir-27a
- mmu-mir-27b
